# MALME 3M

Organism: Homo sapiens
Source: Harmonizome dataset BioGPS Cell Line Gene Expression Profiles
Set type: cell line
Association: gene-cell line associations by differential expression of gene across cell lines
Measurement: gene expression by microarray

High expression (1252):
ZNF117, FCER1G, LOC51145, SCUBE2, EGR3, KIF16B, COX6A2, H4C13, PLXNC1, SLURP1, APLNR, PMS2P4, EFHC2, APOD, PTPRZ1, CSPG4, SLC27A3, SLC7A4, ITPKB, TSKS, NSG1, MMP17, CACNG3, GRM7, AMELY,
RAMP2, NR4A3, CCDC30, CHL1, SNPH, SLC16A6, CACNG5, KLRD1, LYST, MUC2, TEX13A, SEMA6B, COQ8B, TP73, ADAMTS7, ERBB3, MICAL1, IL36A, KIT, ZNF770, LZTS1, THBS2, RDH8, USP49, BCAN,
BNC2, MYF6, MYBPC3, IVNS1ABP, C1QB, DIP2C, TULP4, ATP6V0C, ST3GAL5, ARHGEF40, SLC6A1, NDE1, TRMT1L, MOSPD3, KIAA0930, DMXL2, MYO1D, PLEKHA5, RAMP1, MYH10, IGLV1-40, WDR91, VAC14, CPQ, GPM6B,
NR4A1, PLXNA1, PRDM5, DOCK1, CTSH, ANKRD28, SRRM2, SECISBP2L, ASMTL-AS1, MPDZ, DAG1, GSTCD, UBL3, FYCO1, RETSAT, SNRK, CREBL2, MED15, CEP170B, AP3M2, ARPC1B, TMEM168, ASAH1, NCK2, APOE,
HMG20B, KAT7, SIGLEC5, ATP6V1F, CEP350, CDK2, TSC22D4, SPG11, GIGYF2, VIPR2, SNCA, LARGE1, KCTD7, LOC100507630, TMF1, PMP2, TTTY2, PLOD3, FOXD3, TFAP2A, PMEL, SLC28A1, USP8, LMTK1, NPR1,
CELF2, MITF, ZNF318, ITGA8, SORBS1, ANKS1B, CPLX2, CITED1, FAT2, SULT1E1, KLK12, POM121, FRZB, PYCARD, HS3ST2, CHRM5, SLC34A1, SLC22A6, NPY6RP, RASSF2, S100A1, TNS1, ARHGEF11, REN, ASPA,
EPHX3, GPR137B, PPP1R1A, SOX10, PRODH2, PRELP, MICAL3, GAPDHS, GAS7, MBL1P, CYP2B7P, ITGA7, IL5, CDKL1, KCNJ5, SIRPA, RAB27A, RAB17, FXYD5, SEMA4C, SMURF1, FAM182A, KCNAB2, MAN2A2, CES1P1,
FGF16, TPSD1, MFSD12, AP1S2, H2BC13, PYGL, KRIT1, ATP6V1C1, CKMT2, FBXL4, TAF6, ZKSCAN1, TNPO3, IBSP, TM7SF3, UBE3A, RNPS1, PAQR4, STAB2, MOS, FASN, CIAO3, TCF25, SH3PXD2A, ZNF208,
GYPE, GAST, MEGF8, HEXA, TEDAR, ZNF106, KCTD5, ZMAT3, RAB5B, MC1R, SPAG8, ACSL3, GIP, KIF25-AS1, ATP6V0A1, GIT1, CREB3L2, C3orf36, PTPN9, GNL1, L1CAM, RNF2, CD63, COG5, GNPTAB,
PLD2, ZC3H13, OCM2, SPACA9, ADIPOQ, BCAP29, HTR7P1, GRM5, HLA-A, KCTD20, HERC2, HACD3, VGF, TOR1AIP1, RAP1GAP, HADHB, FNDC8, CYP51A1, DENND6B, DGCR11, LDB3, ATP2A2, ATP10A, SSH1, ATP4B,
LY6E, OR1F2P, IFT54, KRT12, SCTR, CORT, NPAT, CUX1, LILRB4, CHD5, TBR1, SLC2A4, OPA3, PLA2G5, ADCY2, TYR, POMT2, RGS1, LOC646934, AEBP1, HCG4, WFDC1, CRTAC1, MAP3K12, CCL25,
CD177, PRKG2, LST1, CLCA1, AMDHD2, GATM, SPON2, MPZ, DAAM2, IL6R, PAEP, TDRD3, TRPV4, SEMA5A, MYEF2, CYP2U1, CIDEB, CDK5R2, CCR3, S100B, RND2, GAS8-AS1, SRY, SEMA3G, RHEB,
F9, CA5A, GLP1R, SH2B1, AURKC, GGTLC2, PRKAR1A, PTPRM, SH2B3, KCNMB2, MEF2A, ARFGAP1, GCM2, ZNF613, EDNRB, MS4A4A, POU3F1, AMN, EIF3A, R3HDM2, NXPH3, HSF4, IGHA1, HPS4, GPR22,
TEK, ITIH4, BIRC7, GJC2, LMAN1L, MNMIP1, CLIP2, EGLN1, PLEKHS1, SLC39A6, NPC2, NMRK2, CA8, WIPI1, PARN, APOLD1, ZBTB33, AGBL2, PDHA2, SRPK2, DSCR4, SPRYD7, IDI2-AS1, KCNJ13, BTN2A2,
DLD, ATP6V1B2, CIT, HPGDS, HCG26, CAPG, SMR3A, SLC22A7, FGF21, MYO10, HABP4, APOBEC3A, GTF2I, ANKMY1, F13B, TNFRSF14, PGF, CEP170, ITPK1, ARPC1A, PRAME, ZNF362, MUC5AC, INPP5F, TNRC6B,
FRMD4B, MROH7, NHERF2, SCAMP2, CYP7B1, ETV3, LIPA, NUP50, NOX5, RPS6KA5, RPE65, MEF2D, G3BP2, IGSF3, CD209, ZEB2, CRTAP, DNAH6, ADCY1, CLCN7, RNF144A, LOC100131510, BHLHE41, CBLN1, CDC16,
MADCAM1, NAT2, MBP, BCL2A1, PHACTR1, GABBR1, NLGN3, TG, CHRNA3, SFRP1, STAT5A, FZD9, GEMIN8, SELENBP1, GLB1L, RNASE1, TYRP1, DDN, SEPTIN4, PKNOX2, VASH1, LEF1, SEMA3B, SMCP, MLANA,
HR, MELTF, OR10H1, C11orf16, PIK3CD, SLC26A6, TTLL1, FAM66D, GYG2, MAPK8IP2, CELA3B, SFRP5, PNPLA3, IL12RB2, RPS15A, TBX2, PPT2, ARMC7, NSUN5, LOC100129648, WIPF1, NOTCH4, LINC01558, PLCL1, TIMP3,
TRIM3, CYLC1, SND1, EFR3B, CCDC106, TECTA, WASL, DES, TYRO3, SSTR5, RPS2, SORT1, GPR161, RPS27L, ARAP3, PILRB, NPBWR2, CASD1, ZFYVE16, TMEM87A, SDCBP, FBXO7, HERC1, KCTD15, FARP1,
DVL2, WNK1, PACSIN2, KIR3DS1, UBE3C, FLJ42627, GPRC5B, MMP25, ZNF706, STX16, GALNT11, MINDY2, PAK4, ELAVL3, TGFBRAP1, CDK2AP1, B4GALT6, DSPP, POLG, GUSB, GRIN2C, SPAG9, PTPRO, NPPA, LAMA1,
CENPO, ANKRD40CL, QPCT, GABRR1, M6PR, APOA4, SLC15A1, FMO6P, PDE11A, TRIM62, RCOR3, MYH3, RNF111, MYO3A, NAGLU, GSTO1, ITPR3, PBRM1, GKN1, CNP, CALU, STXBP1, TNNT3, ANKS1A, WIF1,
IFFO1, COG2, WWC3, FN3K, KAT2B, ZXDB, BHMT, RBM17, EYA3, SGSM2, CLUL1, CLEC11A, SLC66A1, ZFP37, REG1B, DCT, OCA2, THBD, APOC2, DLL3, ADGRA2, EXTL1, HTR2B, MMP8, GRAP2,
CREB5, PIEZO2, FXYD6, EN2, ST8SIA1, GPR153, CYTL1, TRPV2, GFRA2, TMPRSS11D, GJA3, CDX1, MAL, GMPR, CCR1, CNIH3, AHCYL2, CAPN3, ST6GALNAC2, EDAR, LY6G6D, IL13, CACNB4, DNAI1, HPCAL4,
CDK5R1, TSN, SRD5A2, PRMT2, BTN2A3P, FOLH1B, CSTB, ADRB3, RENBP, SEM1, MDFI, MXI1, RAP2B, FURIN, ADAMTS8, RBPJL, CCL21, ZFYVE26, CLC, FLJ21369, FUT7, CA4, AFDN, DSTYK, RAB7A,
CALM1, ABCD1, CLCN3, AKAP5, FRMD4A, OR2H2, FGD1, EP400, IGLV2-23, DVL3, ASIP, CYSLTR1, ERC2-IT1, MDFIC, BAMBI, SLC6A15, PNLIP, POGK, CNGB3, ENO2, KIF24, HNF1A, CBX6, DCAF13, MAP3K11,
G6PC1, CEMP1, ADGB, TSNAX, PLK3, ADRA2C, NAB2, PCDHGA1, ARIH1, MARF1, CD2, DNAH7, RREB1, HSPA12A, RHOQ, DNAH2, ANGPTL3, CIITA, GABRA3, ADAMTSL2, LILRB3, TAPT1, ATRN, IGF1R, CRYGC,
OSTM1, TPT1, INF2, BACE2, CD68, GLYAT, GABARAPL3, GPNMB, FAM106A, AGER, PELP1, C5orf22, PUS7, ABO, ZCCHC24, CATSPERZ, CCL16, F2RL3, DUSP4, SMO, DRD1, FBXL7, SERPINA10, ZNF205, CTNNB1,
HDLBP, GK, LEP, IQCC, TNFSF11, PRB4, PRKD3, ATOSB, RGS12, SLC1A4, PITX3, CC2D1A, LOC100507397, BPNT1, RGS20, PRPS1L1, CACNB2, RMDN3, PLTP, SEPTIN9, NFIX, UCP3, PRMT2IP, BAZ1B, KIF1C,
TAS2R10, NTRK1, AQP7, TERT, YWHAZ, MPP3, TFAP4, PAXIP1, ASIC4, DUOX2, DPF1, GRAMD4, RS1, ACTG2, MUC3B, TCP10L, DNAAF1, ST7, TRIOBP, HAB1, ALS2CL, HRK, IGLV6-57, HSD3B2, GPR143,
MLXIPL, APOC1, LAIR1, COL11A1, COL5A3, CCR10, CBL, ATP8B3, CA14, CYP4F12, DPEP1, PLEKHA4, LY6D, TEKT2, DRD5, CD86, GPR183, ARNT2, STRN, SLC7A8, AMELX, POU1F1, DOCK10, EMX1, CADM3,
TSBP1, ZNF391, ZBTB39, PLA2G4C, MMRN2, SIRT4, IKZF3, IGLV4-60, AGK, TRPV6, RAB40AL, TRAPPC14, MAD1L1, SMARCD1, DUSP10, ETV5, EPYC, KLHL4, DIAPH2, LOC100127972, MIP, TBX5, IRS2, UBR5, MPL,
H2AC15, FCRL2, GRM3, SPATA6L, CDY1, PRUNE2, ATP6V1E1, GBA3, ADAMDEC1, PPP1R3A, ITGB3, CCND1, PLEKHM2, HAMP, ZNF862, PKD1, ITGAX, BIN3, NECAB3, BAHD1, EVA1B, HTR6, RPS27, GSTA3, PIGO,
NES, ATP2B3, CYREN, POLH, NAALADL1, JARID2, SLC14A2, SYPL1, ETV7, AGPAT1, ANKRD36BP2, NNAT, ULK4, PADI4, TRAC, TP53TG5, MYL10, CRX, HMBOX1, ADCY10, CA1, ADAM11, ADIPOR1, PIP, EXOC6B,
SIGLEC6, ADNP, LZTR1, ARL8B, TBC1D16, CYTH3, GREB1, ABCA5, ALDH1A3, EPX, LILRB2, BCL7B, CEACAM6, PRO2964, LDLRAD4, QDPR, RAD21L1, CLDN5, HP, CHD2, CNOT4, RHOBTB2, WASHC4, STX7, PIP4K2B,
TRIB2, CCL18, FCGRT, PHAF1, TGFBR3, PYY2, GDF11, LOC202181, RGS10, SLC2A11, LMBR1L, CST1, MIA, CD200, PLA1A, DNTT, GHR, DPY19L2P2, LCP2, CD84, CTRL, CDH1, SOX5, IRF4, FCGR2B,
MYH14, SLC45A2, C21orf91, EMILIN2, PROP1, NLGN1, TACR2, ATP6AP1, TNNT2, CREBBP, C2CD2, TMEM144, USP6, ACSL1, EHBP1, TEX41, ONECUT2, KLHL29, P2RX4, HOXB1, BET1, CACNA1S, SLC17A9, BNIP2, CIAO1,
KL, KRT24, ZNF282, SERF2, NXPE4, PDIA2, NR2E3, HIP1, CERS4, IGSF6, PKMYT1, CHRNA4, TCF15, CST3, FCGR1BP, SEMA6A, TLR1, CEBPE, PACC1, PPP1R9A, CGGBP1, PLA2G6, ZNF257, IZUMO4, PIK3R4,
CEP68, LOC57399, SPATA2, SLC6A14, IFT81, PDZRN4, LOC254896, DSC1, NMUR1, FOXO4, FEM1B, ADGRB1, ADAMTS6, IFNA6, RBM15B, SLITRK2, RPRD2, SERPINB10, CHD1L, SLC22A14, PTPRS, RPGR, LRAT, ANKRD1, IQSEC1,
CXCR2, ATP6V1H, RNF19A, RAD54L2, PEPD, BCHE, GAS2L1, PKD2, TSPAN3, PRKD1, KRT75, SCARB1, SAMD4A, SPOCK3, LGALS3BP, PIR, EEF1AKMT2, SPAG6, MMP14, PCDHB17P, COPS8, GRIA3, MTERF1, KRT85, MAP6D1,
MORC1, CA3, WT1-AS, NEMF, PRG4, MLEC, UGT2B17, MEPCE, LOC100294145, TMEM63A, ACSBG1, ZNF212, AKAP7, THPO, FABP2, RETREG2, AP5S1, SYNGR1, BECN1, MYH1, ZNF234, OTC, TMUB2, ARHGAP4, TMEM97,
NSUN5P1, MUC5B, CD83, OR1E1, MOBP, TNIK, GNL3LP1, CDH19, PKLR, RIPK1, SPEF1, SHOX, GCNT2, SORBS2, TMEM260, HYAL4, TMED10, POU6F1, SLC23A2, ASB8, CLDN18, STAP1, PDK4, CPN1, FGF1,
POU3F2, RXRG, ASGR2, GJB1, PRKCB, RAB38, SHROOM2, FBXO24, NID1, FARP2, ZNF696, SOHLH2, ADH1A, CD226, NUDT3, AOC3, ACE2, USF2, PIPOX, SPSB1, WFDC8, TIGD6, VNN3P, ZMYND8, PRX,
ZFP36L2, SPATA31C2, CNPY4, ZNF24, LSAMP, PHKG1, IL16, MCAM, FAM174B, DENND2B, MAS1, SIGLEC8, TGM4, ABCD2, WNT10B, SMPDL3A, SLC25A3, N4BP3, SNAP91, CYP39A1, MLPH, SLC39A2, BMP15, EMP1, TMC6,
NFE2, MINAR1, GABBR2, TNP1, DHRS9, SNX27, KCNJ6, NEDD9, COL16A1, DMP1, DKFZP434C153, SLF2, TMPRSS3, THNSL1, COQ10B, LILRP2, PFKFB2, AKAP9, KCNN4, RARA, MTHFR, DST, PHF24, CTSK, ORC5,
S100A9, ATP1A1, VAT1, HLA-F, C8orf44, PPM1F, GABRG3, PYGO1, TSPY1, CASQ1, HERC3, RPLP1, RRAGD, RANBP9, CCRL2, GDF3, FGF6, ALDOAP2, EFCC1, CACNA1F, XPC, GPR27, NEDD4L, SNX10, NCAN,
PICK1, TRAK2, SNRPB2, RO60, CRTC3, ACSM5, PWAR5, AHI1, AUTS2, SOX13, CEP41, CEP295, NIN, PPP1R13B, KANK1, BRD7P3, CCDC9, GSTA1, PTGER3, NOX1, KHDC1L, CYP4F2, CD52, NIPSNAP3B, CNTNAP2,
IL1RAPL2, HNRNPUL2, PLEKHO2, CD93, ADCY6, SNED1, DAPK2, SHISAL1, SCN1B, FGR, CYP27A1, CCNP, SLC8A2, FES, PLP1, RIPOR2, FCGR2A, A2M, BEST1, CSF3, CUBN, SSTR2, TESK2, TAF1, TNK2,
TCHH, KIR3DX1, GPR18, ZC3H11A, ALDOB, SBSPON, LOC399491, ITGA9, MAPK8IP3, CDH20, LRP6, XRCC3, ADO, ROS1, SLC4A10, H1-6, AQP5, SPICE1, MUSK, OTOF, RFPL1, CD37, ABR, NAMPT, SLC12A7,
EPHB3, RANBP2, GRSF1, RASL12, AKT3, EIF4B, IGHM, BTN3A2, PEAK1, CTDSPL, NCF1C, INKA2, C1orf216, SKIC8, ACAP2, TBL2, PTPRA, UNC13A, SLC25A44, CLDN17, CDH18, ADGRG1, SLCO1B1, ACIN1, PAGE4,
ADRA1A, MSL1, L3MBTL1, GRN, DARS2, SERPINE2, CD244, KIF3C, CHST2, SLC39A1, ZBTB24, ACBD3, FAM13C, SHTN1, DPP8, SGCE, FLJ11292, RIPK4, PAK1IP1, CNTNAP1, RPS28, MAST2, SLA, BTN1A1, WNT2,
PRRC2C, PHLDA1

Low expression (1356):
HARS1, TTC1, NDUFA2, PSMC4, GSPT1, CNOT8, RAX, ANAPC15, PPP6C, HDAC3, POLR3E, UQCRQ, ANKHD1, RIC8A, HIKESHI, PSMA1, LYRM1, SAP30L, COPB1, CELF1, FAM32A, PELO, RFPL3, OTUB1, XPO6,
RAB8A, RPL26L1, PPP2CA, NAP1L4, PPP1R14D, PSMA2, PHKG2, EIF4G2, NUDT21, PSMD13, MRPL22, MFNG, ARFGAP2, CDC23, CIAPIN1, THAP12, RUVBL2, DPP3, DCTN5, KIR2DS3, HEYL, DIO3, YARS1, PPP4C, MACROH2A1,
DPF2, EIF2B3, SLC13A4, PPIH, CAMLG, TLX3, PRSS3, MRPL49, HINT1, TNIP1, RBM22, AQP8, MOCS2, ELP4, OPRK1, CLINT1, PEX14, LCMT1, PDCD5, NDUFA8, PCDHB6, C11orf58, KXD1, MRPS27, DEF8,
MED17, COL9A1, CR2, DLG3, WDR18, ZBED5, MRPL23, CCNB1, ACTL7A, EDF1, AP1G1, MRPL16, CHP2, VOPP1, GUCY2C, BCL2L10, THYN1, CYP27B1, ZCCHC10, GRPEL1, CCNH, C12orf43, NAT10, DNAJA2, POLD3,
YIPF5, KLF10, GREB1L, TIMM8B, RAD50, PRPF31, SDHD, RPS2P45, CREB3, EPB42, PTPN7, CENPT, NPAP1, GJA9, CIAO2B, TAF7, CPNE6, IQSEC3, PSMB3, SUGP1, SAC3D1, TMPRSS6, PPP1R14B, HBB, SCAMP1,
KIF2A, UBE2D2, EMC8, TSPO2, RCVRN, RALA, CYC1, PDHX, KIR3DL1, YIF1A, CISD1, PCDHA5, EBNA1BP2, H2AC4, TOR1B, TXNDC15, SNRNP25, ADAMTS2, BCL11A, RUFY1, PCDHGA9, GFRA3, SFXN1, NDUFS4, DEFB4A,
YBX3, MRPL11, RECQL4, TMEM41B, POLR2G, CRYM, SRP72, PSMB1, TPSG1, LYZL6, OR2S2, PROZ, ETF1, BABAM1, ZNF143, NGB, DCTN3, SCNN1D, TCERG1, QRSL1, BRD8, G6PC2, NKAPD1, IRF3, SF3B5,
H3C8, PSMD8, ODF2, HCAR3, TAF9, CHCHD2, ADGRG3, AAGAB, APLP1, TIMM10, SRP19, KCNMB4, SLC10A3, YWHAH-AS1, RFPL2, EDRF1, MEPE, LMAN2L, MEN1, PRKX, PPP1CA, FRMD1, PF4, SRGAP3, EIF4E2,
NECAP2, UCHL3, MRPL18, SKP1, DHX38, SLAMF1, FBP1, RRAS2, DDX41, ALDH1L1, GRIN2D, CCL4, RAD17, CDK7, PDCD2, PRDM11, PLA2G3, PRKD2, DHX29, HARS2, CCDC90B, CLPP, SIAH2, KCNK13, PHKB,
FFAR2, LETM1, TRAPPC4, FAU, MAOB, SMAD1, NEU2, COPS4, CPSF7, FOLR3, GMPPA, MTO1, ITIH1, UIMC1, RTN3, USP25, MFAP3, MBD2, TCL1A, MC3R, ZDHHC8BP, SH2D3C, ASF1A, FAM53C, PAM,
CCDC7, CTSE, UBXN1, ZMAT4, FGGY, DNAJC8, THG1L, CDR2, IL21R, PSMA5, CTSW, TFCP2L1, GALNT7, KCNQ2, ATP5MG, XPNPEP3, PALB2, DIMT1, CRHR1, POLR2C, IGKV3-20, FSHR, GCLM, NUP160, PLA2G2D,
SAE1, KIF18A, HHIPL2, PTTG3P, NDC1, PTPRCAP, AVPR1B, GPRC5D, OR3A3, OR10J1, N4BP1, BAG2, MAT1A, ENO1, PDPR, GFI1B, INTS5, WDR74, CXCR1, PLA2G2A, EIF3M, ISOC1, ARFIP2, LZTFL1, NSA2,
PSPC1, MYCL, SPTBN5, KATNA1, ADK, KCNIP1, JPT1, TMEM126B, PGBD5, NUP98, DRICH1, CREBZF, BPNT2, SLC22A8, PNOC, PMFBP1, KLF15, CWF19L1, VTN, CTC1, ZC4H2, BANF1, CCNC, PUS7L, SAR1B,
NDUFS8, NKX3-2, RRN3, MAGOH, CELA3A, RBFA, CLNS1A, ICOSLG, IFNA14, ODC1, CD300C, ACOX3, ZBTB7B, NTF3, ERCC4, AIMP2, PLIN1, PAAF1, FOXG1, ACD, PENK, RPS21, ZNHIT6, ABRAXAS2, OVGP1,
EPB41L4A, ATP5PB, PLPP1, CDC25C, SPAST, RPS26, TNFRSF11A, LOXL3, GFOD2, MYCBP, STOML2, ZNF468, CHAT, ELL, CSNK1G3, MMP11, PRMT1, PSMD14, TMEM186, ZFC3H1, CETN2, ZMYM4, HESX1, MED8, RACK1,
MCPH1, TAAR5, PIGR, INA, ANAPC2, FAF2, TMEM74B, EFCAB6, GPT, CHST8, NDRG1, RHPN1-AS1, ELP1, REEP5, ALG8, LOC440792, TMEM8B, CACFD1, CETN3, C5orf15, E2F4, TCL1B, YIF1B, BRD7, MEP1A,
CD53, EI24, BOLA1, AMBP, MYL4, CHST4, RIOK3, SDC4, MTMR8, PRCP, PANK4, ATP4A, MED28, UQCRC2, TH, KLHL7, HSPA9, GDAP1, FMO1, DPM2, HBZ, APOBR, RHOT2, GUCY2D, SEC14L5,
COX11, BMS1, TPM3, SLC35F2, SPDL1, MB, MAT2B, SLC25A46, METTL4, CCIN, GPR20, RMND5B, MRPS16, ARID3A, NPFF, HIVEP3, CCDC33, C1orf159, NXF2, ARL3, FCHO1, AGBL5, UBE2A, TBPL1, OR1G1,
SSRP1, RARS1, ZNF250, APRT, DMAC2, RAB26, ZBTB32, PPFIA3, FTSJ1, LIM2, COQ9, SETD4, CTDP1, CWC25, FZD4, CD27, COPZ1, CAMK2B, CDK3, RBFOX1, LHB, H1-3, CD19, STRA6, TACO1,
TTC27, GATD3, XCR1, H4C4, CTLA4, DNASE1L2, NTAQ1, PCDHGA8, CST5, TMEM161A, PRDM10, ALOX12P2, GHRHR, STK26, IFT57, FANCF, POLR2I, AMPD3, NCDN, GUCY1A1, OIP5, GRIP2, ISL1, GPR173, NDUFV1,
C19orf73, MRPS30, C1orf50, CHRNB1, CLEC16A, TMED7, BRIX1, PRY, YY2, C1orf54, TMX2, ZNF248, LY6G5C, MAN2A1, B4GALT2, NDC80, CASP7, BIRC2, RNF208, COPE, ZNRD2, PIM1, PSMB2, KLRG1, PSMD11,
SLC6A9, NDUFS6, TEFM, SLC35A3, RSL1D1, CDK2AP2, PGLS, ADAM30, FZD8, CTR9, ZNF133, FUT1, NRBP1, RAPGEFL1, GALK1, DLAT, CEP43, AMOT, RUVBL1, H2BC7, URM1, TMEM39B, GTF2E2, H3C11, OSBP2,
RUNX1-IT1, KCNC3, LRRC32, MOB3B, DUSP1, PDLIM1, FOXA2, MAP3K4, CATSPERG, TRAPPC3, ASTE1, OLAH, NSF, CSTPP1, C1R, LEFTY1, SPTA1, SLC25A38, EPHB1, UBAC1, FAM90A1, FGF22, BTF3, DCP2, PSMC3,
TIAL1, DNPEP, HOXA3, CLN3, ZNHIT2, CCR4, SIDT2, CD38, ANKMY2, CCDC86, PTGIR, MRPL4, P2RY6, BATF, DHRS2, DNAJC7, ARSF, USP47, SELL, CSF2, C8A, NGF, VDAC3, MYOC, IP6K2,
FBXO38, DENND2D, NREP, POLR1F, FIBP, BCL10, PRMT3, NR1I3, VPS37C, CAMK1G, STARD3, C1orf21, IL12RB1, GPATCH3, MYO15B, CYTH4, SPOP, DDA1, GLT8D2, KCNN1, KLK5, SMIM7, ZBTB5, SLC38A1, FZD2,
KIAA1654, HBS1L, HMGB3, IGFLR1, GGT5, ATP6V0B, DNAH17, SMG6, HSF2BP, DCTPP1, PPP1R2C, SLN, FER, POU2F1, PSMB6, DGCR5, NSD2, SDC1, MRPS22, GJA4, CAMP, YTHDC2, FAM89B, CEP76, JMJD4,
LINC00652, MADD, KIR2DS5, B4GALNT1, FOXD1, EMC1, AKTIP, MARCHF5, DOC2B, PAWR, RAC3, CEACAM3, AMPD1, NSUN3, NDUFA9, RAB6A, EIF3F, SLC13A3, SLC16A2, RASL11B, PAX5, PPP4R1, CDC34, WIPI2, PYCR3,
COL17A1, DPYSL4, C1orf174, CCR5, OPN1SW, DDX10, RASL10A, PRSS50, ZNF510, BOK, ADRA2A, TSG101, CIDEA, ACAT1, RWDD2A, GPR21, BIK, AOC2, CEACAM4, SH3BGR, CEBPG, ANXA9, HSD17B10, DEFA6, FAM86C1P,
POP4, ANKRD49, CES1, PIAS4, NELFB, MRNIP, CDH13, IL22, CNOT6, SNIP1, CLDN16, HAO2, GLI3, NOP16, RIDA, ERBB4, RPP40, MED20, LRRC40, ERI2, NCBP1, RAB6B, ZFYVE9, BSCL2, PRRC1,
NAA80, GDAP2, NHP2, GCGR, PRSS8, CEBPA, ANP32E, IFNA10, SLC9A5, NOSIP, SULT1A2, P2RX5, UPF1, ZNF142, THRB, KCTD17, MTCH2, CCDC87, FAIM2, KRT3, GPR68, COG4, MMP15, CLDN6, LMOD1,
TPBG, MLH3, LGALS4, LY6G6C, PAX1, CAPZB, TTK, ADAM23, RABL3, PIK3C2B, ENY2, SLC25A15, SAP30BP, CSTF3, PPP2R1B, TM4SF5, MEIS2, PRKCI, HMBS, PRM1, OSBP, MRPL19, USP2, SHBG, HOPX,
EPS15L1, H3C2, NINJ2, CSF1R, SKA1, PEX2, FOXB1, GPR157, MIOS, CLEC4E, CNR2, IGKC, TNFAIP8, MST1L, EIF2B4, EMC9, PPCDC, ZNF702P, CAMK2A, BPI, PARP11, TALDO1, NRL, SEC24A, LINC00474,
KDM2A, AQP2, NHERF4, GJD2, TRIP13, ALOX5AP, HYAL3, PRELID3A, HOMER1, PSG9, GMEB1, GPRASP3, ZNF226, EIF2AK1, TNNC1, SMAD9, ZNF239, ATP6V1G2, DEXI, CITED2, BRAF, PSRC1, ZDHHC13, DLK2, AGR2,
DOC2A, PDHB, CKAP5, YAF2, DIPK2B, COPS5, KLHL3, C1QTNF1, PDZK1IP1, RPA3, RALYL, ADAM29, PML, ZFR2, FRMD8, MT4, INHBC, AGL, DDAH1, OLFML2B, LRRC20, NUP88, NDUFS3, ANXA13, GADD45B,
SUOX, SP1, PSMC5, PPM1E, INHA, ETV6, GNAI3, RGSL1, MRPS15, KANSL2, CALCOCO2, FAM216A, CST8, SND1-IT1, TAS2R16, MRPL46, OSBPL7, KIR2DL3, TRBC1, EXOSC8, PORCN, HSPA1L, ZNF154, GPR32, DDX46,
SLC12A6, LOC100129361, PLBD1, TBC1D31, IGHMBP2, SERPINA5, TAF5L, TRIM15, MED9, SLC6A13, MYG1, MYH7, CHGB, PXMP4, CFAP69, VPS28, FLJ20712, CHORDC1, PLPPR1, SOD2, SLC11A1, LY6H, ANKRD27, TMEM123, UBASH3A,
MRPS12, CROCCP2, MTREX, GPR15, VAV1, GZMM, C3, MAGT1, SPP2, PGD, SH2D2A, CUTC, GPN1, MARK1, SLC7A9, ZNF136, ARSB, MIER2, TNS4, HMMR, CIDEC, SLC66A3, GLRX3, ADAP2, NUDCD3,
NBR2, KYAT1, FRAS1, ATP5IF1, AKIP1, KCNA1, GPKOW, PGRMC1, EXOSC2, RELA, DCTN4, KCNMB3, TSSC4, ANTKMT, CELP, SMAD7, BPIFA1, KCNQ1DN, AGRP, HMX1, CSNK1A1, SLC7A11, ADD2, STK17B, VPREB3,
BFSP2, OR52A1, IGHD, INPP5B, SMG9, S100A5, NR6A1, GRK3, RASSF8, ASPSCR1, PRAMEF10, TBC1D1, ABHD8, RBL2, MECOM, ACKR1, GABRA4, CFAP410, PTS, USP15, HBE1, UBE2E3, TPPP3, IGSF1, ENO3,
MRM1, RNF34, RPS14, RABEPK, UBOX5, HERC6, PRSS22, P2RY2, UQCRFS1, SLC1A1, PIK3IP1, DENND1A, WHR1, PIH1D1, ZNF8, CHIC2, TSNAXIP1, IFNA4, THSD4, HSD17B12, POU3F3, CLK4, CARS1, DPAGT1, ID1,
SRPRB, EDDM3B, GFRA4, CD40LG, ECHDC2, BATF3, CTIF, LTF, CRYZ, IFI6, ART1, ALCAM, CDK8, SPARCL1, ABL2, GPATCH2, MORC2, NRDC, RAD1, BBS9, SPRR3, MTMR11, PSMA7, GATA1, CDK20,
SMAD5-AS1, PSMD7, CDK5RAP1, TOP6BL, TSPYL4, ING2, TFF3, THUMPD2, SEPTIN8, SPEG, LOC145678, CSTF2, ANXA7, SLC35A2, RNF44, FDX1, ADPRH, SCRG1, ECE2, MPPED1, CCKAR, PLPPR3, LINC00574, PALS2, SPAG11A,
ARHGAP17, PPME1, SEMA6C, FBXO3, H2AC14, OBP2A, RABEP2, GGH, PRMT7, SH3GLB1, OGA, TRIM16, ARHGAP10, CYLD, S100A14, IFNA16, ARHGEF9, RYR1, RPL10L, HEBP2, NPY4R, FBXW12, IL9R, CASQ2, DDX56,
BNIP1, NPEPPS, ARB2A, ACAD8, TRPM8, C11orf68, ABCF3, KRTAP5-9, DPY19L1, PPIC, APOL6, TSPAN1, LOC729164, COXFA4L2, THUMPD1, HOXC5, LAMA3, BIRC5, RRAGB, RUNX2, DTX3, ABCA3, SGPL1, MKS1, GIMAP5,
NME3, PALLD, TRIM21, CRMP1, GNB3, CFAP46, FOXN1, SNRPF, ATG5, ARHGEF18, RFC5, TMEM140, RECQL5, ACTR3B, H3C10, MYL5, KIF20A, DHPS, LRRC42, NELFA, GOT1, LHPP, DISC1, TXNL1, TSPAN13,
COL19A1, PBLD, FRAT2, CHST1, KRT6B, CRTC1, EBAG9, IFT20, ADSL, GP9, ZFAND1, TRMT5, LRRC36, MMACHC, RMI1, YWHAQ, MYDGF, KIF25, ZNF593, THOC5, TTC17, MAP2K2, MCAT, PLEKHM1, SMPD2,
HAS1, TARP, TMEM53, ACTR5, CLDN10, IFIT3, NDST2, LRRC23, GH1, DUSP8, BET1L, GJB5, PRO2012, ACP2, TAF11, GNAZ, RTN2, WNT7A, DERL1, NR1H3, GRB7, CTAGE11P, DAP, TPK1, GTPBP8,
ZNF586, PSMD12, LCP1, GALNT6, SUPT3H, ZDHHC3, GNA15, PLA2G15, DHODH, PGAM1, REXO2, TRIM46, RPS6KB1, FLRT1, DAP3, CC2D2B, FNDC11, PLA2G12A, SMAGP, CA5BP1, KLK8, SSR3, AGPAT3, PRDM14, DNASE1,
DMBT1, AKR1C3, UPF3B, NEK11, KLHL28, PSMC6, NDRG4, RRAS, SAP30, TAF12, PDE2A, OLA1, TCN2, PREB, DESI1, HCG9, C6, TOMM22, SURF2, LCAT, CLTCL1, TBC1D19, CYP11A1, TNFRSF10D, H3C6,
INPP5J, POLD2, OGFOD3, ALDH1A2, AK5, CD3G, RRM1, COX7C, OSM, TUT7, GNRH2, UFD1, GTF2F1, LMO4, B9D2, REPS2, UBXN6, GADD45G, NME7, UNC5B, MRPL58, H3C3, PAIP2B, MGC2889, ISCA1,
RSF1, TMPRSS5, PGM3, FSCN1, KCTD2, QPCTL, CAMKV, FABP4, WNT4, SLIT1, IL17RC, AKT2, TIMM23, NT5M, FGF3, PCBP3, POLE3, RFXANK, PTPRH, ARPC5L, BPHL, CAP2, VAMP7, P2RY1, UCK2,
MRPL52, DUSP13B, NQO2, KCNJ4, UBE2D4, MRPS2, COMMD8, FOXJ3, MTMR2, OSBPL11, DDX51, ETS1, PKDREJ, ATAD5, AP3S1, SMCO4, LRP2, DHRS12, EEF1G, MCRS1, CISH, PMPCA, DEPDC1, KHK, SLC67A2,
IFNA17, DSG2, LCN1, ZNF16, KARS1, MED7, ILKAP, IL6, MT3, RASSF4, WDR44, TLR8, FCHSD2, LMO1, GPR176, SHCBP1, CEP164, SSR2, BCAS2, TMED9, EMG1, NDUFC2, TJP2, HTR1E, MAP3K20,
SIRT6, RAB40C, REC8, ATP5F1D, EHMT1, SLC30A3, CASP6, KPLCE, NFU1, PIK3R2, LHX1, LAIR2, HTR1B, FHL3, AIRIM, RCBTB2, APIP, PPWD1, FMNL1, WDR41, ABCG4, GUCA2A, GDF2, MRFAP1L1, AUH,
MUL1, SOX18, CAPZA1, CDHR5, INCENP, PPP3CB
